Organism: Homo sapiens
Source: Enrichr library Rare Diseases AutoRIF ARCHS4 Predictions
Set type: genes associated with a disease
Resource: https://amp.pharm.mssm.edu/geneshot/

Genes (200):
SDF4 KLF16 PPP1R12C RALGDS CLCN7 SMG5 GRIN1 ARL8A ABR USF2 KLC2 REXO1 ESRRA MAP3K10 RXRA CD81 DNAJB2 SEPTIN5 MAPKAPK2 NRGN LAMP1 PKD1 NFE2L1 TOM1L2 KCNAB2
PPP6R1 SBF1 KIAA0513 AGPAT3 CAMK2A TFE3 NACC2 USP19 PRKAR1B ACO2 STAT6 CHMP4B STIM1 XAB2 ZDHHC5 ADD1 TLN1 KCNH3 PTK2B CAPNS1 DLG4 ACAP3 PIP5K1C SCAF1 ANAPC2
OGFR OGDH IQSEC2 PTPN23 MAP7D1 TOM1 FOXO4 MFN2 ARHGEF2 AKT1 LENG8 MEF2D NCDN WDR81 TBC1D2B SH3BP5L SLC38A10 TMEM127 PNPLA6 NGEF TMEM259 NEURL4 CAMKK2 MAPRE3 DNM1
ATP6V0C PPP6R2 GNB2 CALM3 LRP10 SLC66A2 IDS IQSEC1 ZYX SLC17A7 ZNF592 ASPNAT PACS1 GABARAPL1 EML3 MGRN1 EHBP1L1 RAB5C FLII MAPK8IP3 BTBD2 WBP2 AP1B1 AGAP3 TBC1D9B
MYO18A TPPP CIC PTPA GNB1 GNAI2 TNK2 MED25 ZFYVE28 CHPF2 PLEKHM2 IGSF8 DNAJC5 UPF1 NCS1 PHRF1 ZSWIM8 ZC3H7B ISY1-RAB43 GRK2 GAA PHYHIP KCNJ9 GAS7 TPCN1
SIRPA MINK1 MADD SCN1B MAN2B1 SPRYD3 MYO9B KLF13 ARAP1 WDTC1 PACSIN1 RAPGEF1 PI4KA ZNF865 ILRUN DENND4B MGAT1 GAK PRKACA TGFB1 ST6GALNAC6 ABCA2 FBXO41 NCOR2 CAMTA2
PPP3R1 INTS1 THRA ANXA11 FURIN GRINA ZBTB47 ITPK1 ZER1 CBX7 GSK3A TEF TAOK2 HCN2 BCL2L2 FBRS FKBP8 PRR12 ZMIZ2 TOLLIP TPRG1L DGKZ AGAP2 PITPNM1 CAPZB
CLSTN3 CLPTM1 CSNK1G2 ARHGEF11 ARF3 CLASRP PPP1R9B SUN2 LYNX1 GIT1 STK40 NUCB1 RAB1B SBNO2 TMEM63B NAPA RAB35 DPP7 INF2 TMBIM1 TLE5 ATN1 DNM2 ATXN7L3 HTT

Gene set: Blepharospasm
